# CD200

Organism: Homo sapiens
Source: miEAA, NPInter mature

microRNAs (15):
hsa-miR-4465, hsa-miR-597-5p, hsa-miR-599, hsa-miR-3164, hsa-miR-1297, hsa-miR-19a-3p, hsa-miR-19b-1-5p, hsa-miR-592, hsa-miR-1976, hsa-miR-222-3p, hsa-miR-26b-3p, hsa-miR-34b-3p, hsa-miR-411-3p, hsa-miR-581, hsa-miR-26a-2-3p
